GO term: positive regulation of maintenance of mitotic sister chromatid cohesion, centromeric
Species: Homo sapiens
Database: Gene Ontology annotations
Description: Any process that activates or increases the frequency, rate or extent of maintenance of mitotic sister chromatid cohesion in the centromeric region.
Identifier: GO:2000720
Synonyms: positive regulation of maintenance of centromeric mitotic sister chromatin cohesion; positive regulation of maintenance of mitotic sister chromatin cohesion at centromere; positive regulation of maintenance of sister chromatin cohesion at centromere at mitosis
Parent terms: is a positive regulation of maintenance of mitotic sister chromatid cohesion; is a regulation of maintenance of mitotic sister chromatid cohesion, centromeric
Regulates: positively regulates maintenance of mitotic sister chromatid cohesion, centromeric
Aspect: biological process
Evidence codes: IMP mutant phenotype

Genes annotated directly (1):
- BUB1 (BUB1 mitotic checkpoint serine/threonine kinase): involved in, IMP PMID:25308863
